adult antennal lobe projection neuron lPN
Drosophila melanogaster, Alliance of Genome Resources curated wild-type expression

Adult antennal lobe projection neuron that belongs to the dorsal (Notch OFF) hemilineage of the lateral antennal lobe neuroblast (ALl1) (Lin et al., 2012; Bates et al., 2020). Its cell body is located in the lateral part of the cell body rind of the antennal lobe.

Identifier: FBbt:00007439
Synonyms: adult lPN; adult projection neuron lPN; lPN
Parent terms: is a supraesophageal ganglion neuron; is a BAlc Notch OFF hemilineage neuron; is a adult ALl1 lineage neuron; is a adult antennal lobe projection neuron; is a antennal lobe projection neuron of ALl1 lineage
Child terms with annotated genes: adult uniglomerular antennal lobe projection neuron lPN (7)

Genes expressed here (1):
- acj6 (abnormal chemosensory jump 6): (adult stage, in situ reporter) PMID:18653555

Further genes annotated to more specific terms (7):
Chi, ct, Eaat2, fru, Ten-a, tup, vvl
